Organism: Homo sapiens
Source: Harmonizome dataset GO Molecular Function Annotations
Set type: molecular function
Association: gene-molecular function associations from curated gene annotations
Measurement: association by literature curation

Genes (23):
- TM7SF2 (transmembrane 7 superfamily member 2)
- PTGR1 (prostaglandin reductase 1)
- SRD5A1 (steroid 5 alpha-reductase 1)
- AKR1C1 (aldo-keto reductase family 1 member C1)
- MECR (mitochondrial trans-2-enoyl-CoA reductase)
- AKR1C3 (aldo-keto reductase family 1 member C3)
- AKR1D1 (aldo-keto reductase family 1 member D1)
- BLVRB (biliverdin reductase B)
- FASN (fatty acid synthase)
- BLVRA (biliverdin reductase A)
- DPYD (dihydropyrimidine dehydrogenase)
- PECR (peroxisomal trans-2-enoyl-CoA reductase)
- DHDH (dihydrodiol dehydrogenase)
- AKR1C2 (aldo-keto reductase family 1 member C2)
- PTGR2 (prostaglandin reductase 2)
- SRD5A3 (steroid 5 alpha-reductase 3)
- DECR2 (2,4-dienoyl-CoA reductase 2)
- DHCR24 (24-dehydrocholesterol reductase)
- DECR1 (2,4-dienoyl-CoA reductase 1)
- LBR (lamin B receptor)
- DHCR7 (7-dehydrocholesterol reductase)
- BDH2 (3-hydroxybutyrate dehydrogenase 2)
- SRD5A2 (steroid 5 alpha-reductase 2)

Gene list: oxidoreductase activity, acting on the ch-ch group of donors, nad or nadp as acceptor
Catalysis of an oxidation-reduction (redox) reaction in which a CH-CH group acts as a hydrogen or electron donor and reduces NAD or NADP. (Gene Ontology, GO_0016628)
Link: http://amigo.geneontology.org/amigo/term/GO:0016628
